microRNA set: negative regulation of receptor binding (GO:1900121)
Species: Homo sapiens
Database: miEAA, GO Annotations indirect mature

microRNAs (247):
hsa-miR-4786-3p, hsa-miR-4662a-5p, hsa-miR-5010-3p, hsa-miR-3171, hsa-miR-6768-3p, hsa-miR-4802-3p, hsa-miR-6129, hsa-miR-3941, hsa-miR-640, hsa-miR-4733-3p, hsa-miR-363-5p, hsa-miR-6827-3p, hsa-miR-5010-5p, hsa-miR-6760-5p, hsa-miR-548f-3p, hsa-miR-1226-3p, hsa-miR-4787-5p, hsa-miR-25-3p, hsa-miR-1914-5p, hsa-miR-6858-3p, hsa-miR-6885-5p, hsa-miR-18a-5p, hsa-miR-379-3p, hsa-miR-329-3p, hsa-miR-6511a-5p,
hsa-miR-30d-5p, hsa-miR-939-3p, hsa-miR-548a-3p, hsa-miR-4263, hsa-miR-625-5p, hsa-miR-340-5p, hsa-miR-4651, hsa-miR-6785-5p, hsa-miR-216b-3p, hsa-miR-658, hsa-miR-411-3p, hsa-miR-139-3p, hsa-miR-7111-5p, hsa-miR-200b-3p, hsa-miR-24-3p, hsa-miR-6736-3p, hsa-miR-4789-3p, hsa-miR-4510, hsa-miR-3714, hsa-miR-298, hsa-miR-4504, hsa-miR-31-5p, hsa-miR-214-5p, hsa-miR-519d-3p, hsa-miR-608,
hsa-miR-1321, hsa-miR-1260b, hsa-miR-619-3p, hsa-miR-1268a, hsa-miR-548an, hsa-miR-142-5p, hsa-miR-7106-3p, hsa-miR-6731-5p, hsa-miR-6790-3p, hsa-miR-4525, hsa-miR-30b-5p, hsa-miR-200c-3p, hsa-miR-491-3p, hsa-miR-6752-5p, hsa-miR-5694, hsa-miR-3609, hsa-miR-6516-5p, hsa-miR-1910-3p, hsa-miR-4684-5p, hsa-miR-4486, hsa-let-7b-5p, hsa-miR-149-3p, hsa-miR-671-5p, hsa-miR-568, hsa-miR-450a-1-3p,
hsa-miR-520h, hsa-miR-219b-3p, hsa-miR-106b-5p, hsa-miR-6878-5p, hsa-miR-6843-3p, hsa-miR-4789-5p, hsa-miR-4728-5p, hsa-miR-93-5p, hsa-miR-223-5p, hsa-miR-101-3p, hsa-miR-142-3p, hsa-miR-2113, hsa-miR-7110-5p, hsa-miR-6878-3p, hsa-miR-20b-5p, hsa-miR-4679, hsa-miR-4495, hsa-miR-6086, hsa-miR-2467-3p, hsa-miR-6811-3p, hsa-miR-3689a-3p, hsa-miR-3157-3p, hsa-miR-2115-5p, hsa-miR-595, hsa-miR-377-5p,
hsa-miR-3190-3p, hsa-miR-6886-3p, hsa-miR-95-5p, hsa-miR-92b-3p, hsa-let-7f-5p, hsa-miR-582-5p, hsa-miR-1268b, hsa-miR-8085, hsa-miR-511-3p, hsa-miR-4660, hsa-miR-1296-3p, hsa-miR-1193, hsa-miR-502-3p, hsa-miR-3973, hsa-miR-3165, hsa-miR-6133, hsa-miR-3175, hsa-miR-6799-5p, hsa-miR-548e-3p, hsa-miR-4530, hsa-miR-6884-3p, hsa-miR-4472, hsa-miR-486-3p, hsa-miR-1-3p, hsa-miR-100-5p,
hsa-miR-106a-5p, hsa-miR-15b-3p, hsa-miR-575, hsa-miR-4257, hsa-miR-4676-5p, hsa-miR-4537, hsa-miR-3913-5p, hsa-miR-520g-3p, hsa-let-7a-5p, hsa-miR-3185, hsa-miR-6842-5p, hsa-miR-4730, hsa-miR-197-3p, hsa-miR-1229-3p, hsa-miR-6803-3p, hsa-miR-4270, hsa-miR-3157-5p, hsa-let-7c-3p, hsa-miR-4796-3p, hsa-miR-425-3p, hsa-miR-302f, hsa-miR-7851-3p, hsa-miR-221-3p, hsa-miR-1249-5p, hsa-miR-4795-5p,
hsa-miR-2392, hsa-miR-124-3p, hsa-miR-4670-3p, hsa-miR-4441, hsa-miR-455-3p, hsa-miR-6870-5p, hsa-miR-30c-5p, hsa-miR-92a-3p, hsa-miR-501-3p, hsa-miR-4484, hsa-miR-4524a-3p, hsa-miR-6513-5p, hsa-miR-484, hsa-miR-1273h-5p, hsa-miR-127-5p, hsa-miR-363-3p, hsa-miR-4655-3p, hsa-miR-6499-3p, hsa-miR-8485, hsa-miR-30e-5p, hsa-miR-30c-2-3p, hsa-miR-5698, hsa-let-7a-2-3p, hsa-miR-362-3p, hsa-miR-6130,
hsa-miR-5582-3p, hsa-miR-6079, hsa-miR-7106-5p, hsa-miR-3133, hsa-miR-4469, hsa-miR-20a-5p, hsa-miR-30c-1-3p, hsa-miR-383-3p, hsa-miR-548ah-5p, hsa-miR-32-5p, hsa-miR-4756-5p, hsa-miR-3122, hsa-miR-6771-3p, hsa-let-7c-5p, hsa-miR-4739, hsa-miR-4723-5p, hsa-miR-25-5p, hsa-miR-4447, hsa-miR-6792-5p, hsa-miR-874-3p, hsa-miR-4781-5p, hsa-miR-651-3p, hsa-miR-26b-5p, hsa-miR-6779-5p, hsa-miR-548ar-3p,
hsa-miR-200a-3p, hsa-miR-548az-3p, hsa-miR-744-5p, hsa-miR-3689b-3p, hsa-miR-526b-3p, hsa-miR-4677-3p, hsa-miR-888-5p, hsa-let-7g-3p, hsa-miR-938, hsa-miR-30a-5p, hsa-miR-4511, hsa-miR-96-3p, hsa-miR-17-5p, hsa-miR-3689c, hsa-miR-6883-5p, hsa-miR-6848-3p, hsa-miR-646, hsa-miR-4691-3p, hsa-miR-15b-5p, hsa-miR-6745, hsa-miR-887-5p, hsa-miR-4801, hsa-miR-328-5p, hsa-miR-585-3p, hsa-miR-6127,
hsa-miR-4804-3p, hsa-miR-6821-3p, hsa-miR-4731-3p, hsa-miR-1275, hsa-miR-30b-3p, hsa-miR-6754-5p, hsa-miR-186-5p, hsa-miR-493-5p, hsa-miR-4665-5p, hsa-miR-542-3p, hsa-miR-195-3p, hsa-miR-16-2-3p, hsa-miR-6788-5p, hsa-miR-6780a-5p, hsa-miR-340-3p, hsa-miR-1976, hsa-miR-6514-3p, hsa-miR-378a-5p, hsa-miR-5590-3p, hsa-miR-6797-5p, hsa-miR-380-3p, hsa-miR-944
